SGK1
Homo sapiens, miEAA, miRTarBase mature

microRNAs (56):
hsa-miR-100-3p hsa-miR-122b-3p hsa-miR-124-3p hsa-miR-1252-5p hsa-miR-125a-3p hsa-miR-133b hsa-miR-1468-3p hsa-miR-19a-3p hsa-miR-19b-3p hsa-miR-21-3p hsa-miR-2115-5p hsa-miR-29a-3p hsa-miR-29b-3p hsa-miR-29c-3p hsa-miR-3180-5p hsa-miR-3202 hsa-miR-361-5p hsa-miR-3646 hsa-miR-3650 hsa-miR-365a-3p hsa-miR-365b-3p hsa-miR-3662 hsa-miR-374a-3p hsa-miR-3919 hsa-miR-3942-3p
hsa-miR-4302 hsa-miR-4533 hsa-miR-4639-5p hsa-miR-4641 hsa-miR-4738-5p hsa-miR-4753-3p hsa-miR-4756-3p hsa-miR-4803 hsa-miR-520a-5p hsa-miR-525-5p hsa-miR-548aj-5p hsa-miR-548aw hsa-miR-548c-3p hsa-miR-548f-5p hsa-miR-548g-5p hsa-miR-548x-5p hsa-miR-552-3p hsa-miR-5571-5p hsa-miR-5682 hsa-miR-5692a hsa-miR-570-3p hsa-miR-576-3p hsa-miR-6079 hsa-miR-648 hsa-miR-6507-5p
hsa-miR-6512-3p hsa-miR-6720-5p hsa-miR-6809-3p hsa-miR-6871-3p hsa-miR-7151-3p hsa-miR-873-5p
